Crossover junction dna endonucleases (CJEDNASE)
Drosophila melanogaster, FlyBase gene groups

Identifier: FBgg0001464
Parent terms: subgroup of Dna endonucleases (EDNASE)

Members (3):
- Gen (XPG-like endonuclease)
- mus81 (mus81)
- slx1 (nuclease slx1)
